microRNA set: EP300
Species: Homo sapiens
Database: miEAA, NPInter precursor

microRNAs (2):
hsa-mir-181d, hsa-mir-30c-1
